Organism: Homo sapiens
Source: Harmonizome dataset GeneRIF Biological Term Annotations
Set type: biological term
Association: gene-biological term associations from literature-supported statements describing functions of genes
Measurement: association by literature curation

Genes (201):
ABCB1 ABCC9 ACAT1 ACE ACE2 ADAM10 ADAM12 ADAM17 ADD1 ADIPOQ AGER AGT AGTR1 AGTR2 AGTRAP AKT1 ALOX12 ALOX15B ANGPT2 ANPEP APEX1 APLNR APOE ARAP1 ARHGAP21
ARHGEF11 ARHGEF25 ARRB1 ARRB2 ASCL4 ATF3 ATP5PF ATP6AP2 AVP BCL10 BCL2 BDKRB1 BDKRB2 BGLAP BMPR2 CAMK1 CAMK2G CARD10 CCL2 CCL8 CCN1 CCN2 CCR2 CDH2 CHIT1
CMA1 COL1A1 CREBBP CTSG CTSK CX3CR1 CXCL8 CYBA CYBB CYP11B2 DRD1 DRD2 DRD4 DRD5 DUSP6 ECE1 EDN1 EGF EGFR ENPEP EPHX2 EPO F5 FAS FASLG
FLT1 FOS GATA6 GCG GJA1 GNA12 GNA13 GNB1 GNG3 GPLD1 GRK2 GSK3B GSTM1 HBEGF HGF HIF1A HLA-DRB1 HMOX1 IDE IGF1 IL10 IL6 ILK INS ITGAM
ITGB2 JAK2 JUN KCND3 KCNJ8 KDR KLB LNPEP LPL LUC7L3 MALT1 MAP2K1 MAP2K2 MAPK1 MAPK14 MAPK3 MAPK7 MAPK8 MAS1 MC2R MET MFGE8 MGP MIF MIR155
MIR21 MME MMP1 MMP13 MMP2 MTHFR MTUS1 NAMPT NCF1C NCF2 NEWENTRY NFKB1 NOS3 NOTCH1 NPHS1 NPPB NR3C2 OLR1 PACSIN3 PAPPA PDGFD PECAM1 PGF PIK3CG PITPNC1
PKD2 PLCD1 PLD2 PON1 PPARG PRKACA PRKCB PRKCE PTGS2 PTK2 PTX3 PXN RAB1A RAB4A RAC1 RAC2 RALA REN RHOA RLN1 ROCK2 SERPINE1 SERPINF1 SESN2 SGK1
SIRT1 SLC22A8 SLC6A4 SLC9A1 SMAD3 SNAI1 SP1 SPP1 STAR STAT1 STAT3 TGFB1 TIMP1 TLR4 TNF TNFRSF8 TRPC1 TRPC6 UCN UCP2 USF2 VCAM1 VDR VEGFA YWHAQ
YY1

Gene list: angiotensin
